neurofibrosarcoma
Homo sapiens, Alliance of Genome Resources disease annotations

A malignant tumor that arises from small cutaneous nerves, is locally aggressive, and has a potential for metastasis. Characteristic histopathologic features include proliferating atypical spindle cells with slender wavy and pointed nuclei, hypocellular areas, and areas featuring organized whorls of fibroblastic proliferation. The most common primary sites are the extremities, retroperitoneum, and trunk. These tumors tend to present in childhood, often in association with NEUROFIBROMATOSIS 1. (From DeVita et al., Cancer: Principles & Practice of Oncology, 5th ed, p1662; Mayo Clin Proc 1990 Feb;65(2):164-72)

Identifier: DOID:3512
Synonyms: neurofibrosarcomas; neurogenic sarcoma; neurogenic sarcomas; neurosarcoma
Parent terms: is a fibrosarcoma; is a neurofibroma
Evidence codes: IAGP association of genotype and phenotype; IEP expression pattern

Associated genes (2):
- VEGFA (vascular endothelial growth factor A): marker, IEP PMID:10554031
- MXI1 (MAX interactor 1, dimerization protein): implicated, IAGP PMID:10470286
